Phenotype: abnormal tRNA modification at postion U34
Species: Schizosaccharomyces pombe
Database: PomBase single-locus phenotype annotations
Description: A cellular process phenotype observed in the vegetative growth phase of the life cycle in which tRNA modification at position U34 is abnormal.
Identifier: FYPO:0008449
Parent terms: is a abnormal tRNA modification

Genes whose perturbation gives this phenotype (1):
- elp6 (elongator complex subunit Elp6): elp6delta (deletion, Other) PMID:40829803
